Organism: Schizosaccharomyces pombe
Source: PomBase single-locus phenotype annotations

Genes whose perturbation gives this phenotype (4):
- rad17 (RFC-like checkpoint protein Rad17): rad17delta (deletion, Western blot assay) PMID:12514100
- chk1 (protein kinase Chk1): chk1delta (deletion, Western blot assay) PMID:12514100
- rad9 (checkpoint clamp complex protein Rad9): rad9delta (deletion, Western blot assay) PMID:12514100
- rad3 (ATR checkpoint kinase Rad3): rad3delta (deletion, Western blot assay) PMID:12514100

Further genes annotated to more specific terms (1):
- ubp2 (ubiquitin hydrolase Ubp2)

Phenotype: decreased protein level during cellular response to methyl methanesulfonate
A cell phenotype observed in the vegetative growth phase of the life cycle in which the amount of protein measured in a cell during a cellular response to methyl methanesulfonate is lower than normal. Total protein or a specific protein may be affected.
Identifier: FYPO:0003143
Synonyms: decreased protein level during cellular response to methyl methanesulfonate during vegetative growth; decreased protein level during cellular response to methyl methanesulphonate; decreased protein level during cellular response to MMS; reduced protein level during cellular response to methyl methanesulfonate
Parent terms: is a decreased protein level during vegetative growth
Child terms with annotated genes: decreased level of ubiquitinated protein in cell during cellular response to methyl methanesulfonate (1)
